Gene list: cleavage in ITS2 between 5.8S rRNA and LSU-rRNA of tricistronic rRNA transcript (SSU-rRNA, 5.8S rRNA, LSU-rRNA) (GO:0000448)
Species: Saccharomyces cerevisiae
Database: YeastEnrichr library GO Biological Process 2018
Set type: genes annotated to a Gene Ontology biological process

Genes (9):
- RAT1 (ssRNA exonuclease RAT1)
- LAS1 (rRNA-processing protein LAS1)
- RPL17B (60S ribosomal protein uL22 RPL17B)
- RPL37A (60S ribosomal protein eL37 RPL37A)
- TOM1 (E3 ubiquitin-protein ligase TOM1)
- RAI1 (decapping nuclease)
- RPL17A (60S ribosomal protein uL22 RPL17A)
- RPL37B (60S ribosomal protein eL37 RPL37B)
- GRC3 (polynucleotide 5'-hydroxyl-kinase)
